Gene list: phosphatidic
Species: Homo sapiens
Database: Harmonizome dataset GeneRIF Biological Term Annotations
Set type: biological term
Association: gene-biological term associations from literature-supported statements describing functions of genes
Measurement: association by literature curation

Genes (45):
AKT1, BCL2, CD83, CHKA, DGKA, DGKE, DGKZ, EGFR, ENPP2, ESRRG, F7, GPLD1, HTATIP2, IL2, INS, LIPH, LPIN1, MAPK1, MAPK3, MAPT, MICALL1, MTOR, NCF1C, P2RY6, PACSIN2,
PDE4A, PIK3CG, PITPNC1, PLA2G6, PLD1, PLD2, PLD6, PLPP1, PLPP2, PLPP3, PLPPR5, PPP1CC, PROC, PTEN, PTGS2, RAP1A, RAPGEF3, RB1, STAT3, VAT1
